Organism: Homo sapiens
Source: Enrichr library DisGeNET
Set type: genes associated with a disease
Resource: https://www.disgenet.org

Genes (42):
ABCB1, AGT, AQP2, AVP, AVPR2, BSND, CA12, CFTR, CLCNKA, CLCNKB, CLDN16, COMT, CTNS, CYP11A1, CYP11B2, CYP2D6, ENO2, HCRT, HCRTR1, HSD3B2, HSP90AA1, IFNG, MAGED2, MC2R, NFKB2,
NPPB, NR0B1, NR3C2, OCRL, OXT, POMC, PRF1, REN, SAMD9, SARS2, SCNN1A, SCNN1B, SCNN1G, SLC26A3, TBC1D9, TBX19, TRPV4

Gene list: Hyponatremia
